Transcription factor: PKNOX2 (PBX/knotted 1 homeobox 2)
Species: Homo sapiens
Database: ChEA3 tissue library, innate immunity
Content: genes co-expressed with the factor in samples of this tissue

Co-expressed genes (300):
USP17L17, AC171558.2, PNLIP, OR4M1, RP11-294C11.1, RP11-353J17.3, MEIS2, SIAE, AF254982.2, MAS1LP2, RP11-589M2.1, OR4A6P, OR5D3, RP11-107E21.1, AC027124.2, OR4A50P, NF1P2, GOLGA8O, OR4A19P, OR4A8, RP11-226F19.1, KRTAP19-4, RP11-1195F20.7, OR6Q1, OR2AD1P,
HINT3, OR2T11, OR7G2, FMO10P, RNY4P13, RFPL4AP1, OR2H1, PPP1R26P3, RP11-813B8.1, RP13-34L8.8, AC018865.11, OR4A43P, KRTAP15-1, RP11-636N17.1, OR4M2, RP11-80F22.8, FAM166AP2, OR4D11, PDLIM1P2, RP11-158C21.2, OR4U1P, VN2R1P, OR1P1, OR10G4, RP11-626I20.2,
IGSF5, RP11-69H14.9, OTOP3, HCG19P, REXO1L5P, RP11-508N22.11, FAM231A, RP11-707M1.9, RP11-501H19.2, KRTAP4-9, SLC25A18P1, AC013269.5, RP11-107C16.2, CTD-2302A16.2, FAM166AP1, IGHVII-22-1, UGT1A11P, KLK12, PRSS3P5, LA16C-4G1.4, SPACA5B, MTND3P21, USP17L11, KRTAP21-4P, RP11-164A6.1,
BPY2, BPY2B, BPY2C, RP11-351E7.2, ZFP91-CNTF, OR12D2, RP11-132E11.3, OR6U2P, KRT18P43, PTCH2, OR10Q1, OR7E19P, OR4K14, RP11-1348G14.6, CYP2C59P, CYP4F10P, OR13C8, NPM1P40, UBDP1, PRAMEF27, IGKV2D-19, DEFB114, SIGLEC21P, RP11-155G15.3, RP11-157E21.2,
OR4A41P, OR5B10P, RP11-467M13.3, FBP2P1, RP11-384D10.1, RP11-7G12.2, RP3-455E7.1, CTD-2342I9.1, F7, LL22NC03-30E12.11, CTD-2272G21.3, NUP58P1, TNRC18P1, RP11-593F5.1, SSX11P, OR7A3P, RP3-423B22.5, AC008069.2, KRTAP13-1, RPL26P20, SOCS2P2, BSNDP2, FRG2JP, KRT18P50, RP5-891H21.1,
RP5-901A4.5, RP11-447G11.1, BPIFB6, RP11-145O15.2, COX6CP4, RP11-344N17.9, H3-4, RP11-161P17.2, OR4P1P, AC018892.8, RPS4XP12, OR9R1P, NUTF2P8, CYP2C58P, RP11-384L8.2, OR10J8P, AC103563.7, TCEA3, OR10J9P, OR52S1P, OR5W2, SPECC1, KRTAP4-7, LL22NC03-23C6.12, CEACAMP4,
AC005255.5, OR3B1P, AP000457.2, OR5W1P, RP4-775C13.2, RP11-753G20.2, XXBAC-BPG13B8.11, AC007557.5, RP11-738O11.12, DDX11L9, RP1-20N2.7, RP11-131J4.12, RP11-1109M24.12, OR5BQ1P, RP11-12D5.3, RP11-1292F20.1, RP11-40H19.1, RP11-746P2.5, SPRR2E, RP11-228G3.1, MAGEB4, CTD-2557P19.4, RP1-37N7.6, RP11-440E5.1, KRT18P47,
KRTAP3-4P, MC3R, AC005178.1, CRIPTOP1, RP11-548K12.4, RP11-56P9.5, LL22NC03-84E4.8, ZNF652, OR2T2, HMGB4, IGHVIV-44-1, OR8K1, OR4K13, CYP2G2P, OR5G1P, RP1-81D8.6, GKN2, AC018641.7, AC006133.7, RP11-550I24.3, CH17-53B9.4, AC152010.1, LCMT2, OR51C1, PLCE1P1,
MPP7, AC100821.1, ARHGAP36, KLK6, SYCE1, OR10X1, OR5BR1P, CEND1P1, SCGB1C1, OR9M1P, AC053503.2, HMGB3P9, IGHVII-31-1, RP11-548K12.13, NCAPD2P1, CTA-326K9.1, RP11-2A1.1, ADGRF1, RP11-680E19.2, RP5-879K22.1, H2AC20, OR4A13P, FAM90A12, USP17L15, AC074033.1,
GOLGA8Q, OR2A14, CNNM2, TSEN15P3, AC084121.17, OR51T1, CES5AP1, OR5AK3P, MTND1P33, RP11-638D14.1, DEFB103A, BPIFB4, RP11-597M17.3, SCAND3, TCP11X3P, OR5D15P, RP11-812E19.14, PRAMEF18, USP17L24, USP17L25, USP17L26, OR4A9P, RP11-1081L13.3, KRT18P44, PHB1P18,
RPL5P2, MAML3, RP11-113D19.9, KRT2, RPL21P24, KRTAP13-5P, KRT18P29, OR10S1, RP11-368M16.5, EIF2AK4, UGT2B26P, OR4C11, RP11-809F4.4, DNM1P32, SSX6P, AC151960.1, RP11-313H3.1, RP11-811J10.1, RPS27P5, PRAMEF17, RP11-571E6.1, ROCK1P1, FOXN1, MTHFD2P2, RPL9P15,
RHOT1P2, DEFB103B, MEP1AP4, SRSF1P1, RP11-143N13.4, OR6J1, RP11-641D5.1, RSU1P3, RP5-1024G6.9, RP11-383J24.2, RP3-323B6.1, PRAMEF32P, OR8H1, RP11-812E19.5, MTCO3P17, BANF2, TRIM51FP, RP11-408E5.6, CCDC144CP, KRT82, USP17L9P, RP11-74M13.6, MAGEC3, RPL26, KRTAP1-3
